microRNA set: T cell extravasation
Species: Homo sapiens
Database: miEAA, miRPathDB GO Biological process mature

microRNAs (10):
hsa-miR-1-3p, hsa-miR-1255a, hsa-miR-1255b-5p, hsa-miR-126-3p, hsa-miR-146a-5p, hsa-miR-155-5p, hsa-miR-15b-5p, hsa-miR-17-3p, hsa-miR-206, hsa-miR-31-3p
